Organism: Mus musculus
Source: Gene Ontology annotations
Aspect: biological process
Further genes annotated only to more specific terms: 1609
Evidence codes: IEA electronic annotation

Genes annotated directly: involved in, IEA (19):
- Add1 (adducin 1)
- Bmp6 (bone morphogenetic protein 6)
- Bmp7 (bone morphogenetic protein 7)
- Bmpr2 (bone morphogenetic protein receptor type 2)
- Ccn1 (cellular communication network factor 1)
- Il34 (interleukin 34)
- Lif (leukemia inhibitory factor)
- Pik3cd (phosphatidylinositol-4,5-bisphosphate 3-kinase catalytic subunit delta)
- Prkca (protein kinase C, alpha)
- Runx1 (runt related transcription factor 1)
- Runx2 (runt related transcription factor 2)
- Runx3 (runt related transcription factor 3)
- Sema3a (sema domain, immunoglobulin domain (Ig), short basic domain, secreted, (semaphorin) 3A)
- Sema3b (sema domain, immunoglobulin domain (Ig), short basic domain, secreted, (semaphorin) 3B)
- Sema3d (sema domain, immunoglobulin domain (Ig), short basic domain, secreted, (semaphorin) 3D)
- Sema3e (sema domain, immunoglobulin domain (Ig), short basic domain, secreted, (semaphorin) 3E)
- Sema3g (sema domain, immunoglobulin domain (Ig), short basic domain, secreted, (semaphorin) 3G)
- Tnn (tenascin N)
- Zbtb16 (zinc finger and BTB domain containing 16)

GO term: regulation of multicellular organismal development
Any process that modulates the frequency, rate or extent of multicellular organismal development.
Identifier: GO:2000026
Parent terms: is a regulation of developmental process; is a regulation of multicellular organismal process
Regulates: regulates multicellular organism development
Child terms with annotated genes: regulation of epithelial cell differentiation (179); regulation of skeletal muscle tissue regeneration (15); regulation of embryonic development (84); regulation of hair follicle development (22); regulation of nervous system development (564); regulation of heart growth (96); regulation of cartilage development (79); regulation of biomineral tissue development (110); regulation of vasculature development (332); regulation of bone development (13); regulation of lactation (24); regulation of hemopoiesis (452); regulation of epithelial tube formation (9); regulation of female gonad development (9)
